GPI anchored protein biosynthesis
Caenorhabditis elegans, Gene Ontology annotations

Any process leading to the post-translational modification of a protein with a GPI anchor to achieve full functional capacity of the protein.

Identifier: GO:0180046
Parent terms: is a protein maturation
Child terms with annotated genes: GPI anchor biosynthetic process (29); attachment of GPI anchor to protein (5); GPI anchor remodelling (1)
Aspect: biological process
Evidence codes: IBA biological aspect of ancestor

Genes annotated directly (1):
- pgap-3 (Post-GPI attachment to proteins factor 3): involved in, IBA

Further genes annotated to more specific terms (30):
bus-24, pigo-1, Y38F1A.8, C14B9.3, F49E8.8, F49E12.12, pigl-1, pign-1, F35C11.4, pigq-1, pigs-1, ZK792.7, pigc-1, pigm-1, pgap-2, pigv-1, pigw-1, piga-1, Y48E1B.17, ZK185.4, pigu-1, pigg-1, pigt-1, gpaa-1, pigk-1,
F36H9.5, mppe-1, T23B12.5, arv-1, pigb-1
